Organism: Homo sapiens
Source: CellMarker 2.0
Tissue: Pancreas
Condition: Pancreatic Ductal Adenocarcinoma

Marker genes (4):
- CTRB1 (chymotrypsinogen B1): experiment (PMID 31273297)
- CTRB2 (chymotrypsinogen B2): experiment (PMID 31273297)
- REG1B (regenerating family member 1 beta): experiment (PMID 31273297)
- PRSS1 (serine protease 1): experiment (PMID 31273297)

Cell type: Acinar cell, Pancreas, Pancreatic Ductal Adenocarcinoma
Cell Ontology: CL:0000622
Papers: Single-cell RNA-seq highlights intra-tumoral heterogeneity and malignant progression in pancreatic ductal adenocarcinoma. Cell research 2019 (PMID 31273297)
